Integrin alpha-2/beta-1 (ITGA2/B1)
Therapeutic Target Database, clinical trial target

Gene: ITGA2-ITGB1
Synonyms: alpha(2)beta(1) integrin; Integrin alpha(2)beta(1); Alpha 2 beta 1 integrin
Class: Integrin
Function: Integrin alpha-2/beta-1 isa receptor for laminin, collagen, collagen C-propeptides, fibronectin and E-cadherin. It recognizes the proline-hydroxylated sequence G-F-P-G-E-R in collagen. It is responsible for adhesion of platelets and other cells to collagens, modulation of collagen and collagenase gene expression, force generation and organization of newly synthesized extracellular matrix.

Drugs by highest clinical status
Phase 2: Valetizumab; SAR-339658; Vatelizumab
Investigative: Evatak (modulator); TCI15 (inhibitor)
